Gene list: MP_SEPSIS
Species: Mus musculus
Database: MSigDB 2026.2.Mm, Mammalian Phenotype Ontology
Description: presence of various pathogenic organisms, or their toxins, in the blood or tissues
Exact source: MP:0005044

Members (18):
Bcr, Lcn2, Muc5b, Il1r1, Cyba, Il18, Cd36, Cfp, Spi1, Clcn3, 1700016L21Rik, Serpinb1a, Mpo, Smtn, Ffar2, Brca2, Lgals3, Ctsc
